diguanylate cyclase activity
Escherichia coli K-12, Gene Ontology annotations

Catalysis of the reaction: 2 GTP = cyclic di-3',5'-guanylate + 2 diphosphate + 2 H+.

Identifier: GO:0052621
Parent terms: is a nucleotidyltransferase activity
Aspect: molecular function
Evidence codes: EXP inferred from experiment; IBA biological aspect of ancestor; IDA direct assay; IEA electronic annotation; IMP mutant phenotype; ISS sequence or structural similarity

Genes annotated directly (14):
- cdgI (putative c-di-GMP binding protein CdgI): enables, IEA; ISS; IBA
- dgcC (diguanylate cyclase DgcC): enables, IMP PMID:19707751; IMP PMID:20576684; IDA PMID:32534064; IEA; 1 more
- dgcE (diguanylate cyclase DgcE): enables, EXP PMID:20303158; IEA; ISS; IBA
- dgcF (putative diguanylate cyclase DgcF): enables, IEA; ISS; IBA
- dgcI (putative diguanylate cyclase DgcI): enables, IEA; ISS; IBA
- dgcJ (diguanylate cyclase DgcJ): enables, EXP PMID:34903052; IEA; ISS; IBA
- dgcM (diguanylate cyclase DgcM): enables, IDA PMID:17010156; EXP PMID:23708798; IEA; IBA
- dgcN (diguanylate cyclase DgcN): enables, EXP PMID:20303158; IDA PMID:27507823; IEA; IBA
- dgcP (diguanylate cyclase DgcP): enables, IDA PMID:15716451; IEA; IBA
- dgcQ (diguanylate cyclase DgcQ): enables, EXP PMID:20303158; IMP PMID:28619035; IDA PMID:28892259; IEA; 2 more
- dgcT (putative diguanylate cyclase DgcT): enables, IMP PMID:18713317; IMP PMID:20576684; IEA; IBA
- dgcZ (diguanylate cyclase DgcZ): enables, IDA PMID:18713317; IDA PMID:19460094; EXP PMID:20582742; IEA; 1 more
- dosC (diguanylate cyclase DosC): enables, IDA PMID:16418169; EXP PMID:20303158; IDA PMID:21067162; IEA; 1 more
- pdeI (putative cyclic di-GMP phosphodiesterase PdeI): enables, IEA

Complexes and other annotated entities (1):
- dosPC diguanylate cyclase/c-di-GMP phosphodiesterase complex: enables, IDA PMID:19764732
